Organism: Homo sapiens
Source: miEAA, miRTarBase mature

microRNAs (1):
hsa-miR-335-5p

microRNA set: USP29
